# negative regulation of monocyte chemotaxis

Organism: Gallus gallus
Source: Gene Ontology annotations
Aspect: biological process
Evidence codes: IEA electronic annotation

Any process that decreases the frequency, rate, or extent of monocyte chemotaxis.

Genes annotated directly (2):
- CCN3 (cellular communication network factor 3): involved in, IEA
- DUSP1 (dual specificity phosphatase 1): involved in, IEA

Identifier: GO:0090027
Parent terms: is a negative regulation of leukocyte chemotaxis; is a negative regulation of mononuclear cell migration; is a regulation of monocyte chemotaxis
Regulates: negatively regulates monocyte chemotaxis
